GO term: positive regulation of cardiac muscle cell proliferation
Species: Canis lupus familiaris
Database: Gene Ontology annotations
Description: Any process that activates or increases the frequency, rate or extent of cardiac muscle cell proliferation.
Identifier: GO:0060045
Parent terms: is a positive regulation of cell population proliferation; is a positive regulation of cardiac muscle tissue growth; is a regulation of cardiac muscle cell proliferation
Regulates: positively regulates cardiac muscle cell proliferation
Aspect: biological process
Evidence codes: IEA electronic annotation

Genes annotated directly: involved in, IEA (8):
YAP1, BMP10, TBX20, TBX2, ZFPM2, ERBB4, BMPR1A, NOTCH1
